Cell type: Insulin cells, Pancreas
Species: Mus musculus
Database: singleCellBase
Subtypes: Acinar cell
Papers: Long-Term Correction of Diabetes in Mouse by In Vivo Reprogramming of Pancreatic Ducts
Tissue: Pancreas

Markers, PMID 29550076 (3):
Amylase, Prss1, Ptf1a
